psychosis
Homo sapiens, Harmonizome dataset GeneRIF Biological Term Annotations

A disorder characterized by personality change, impaired functioning, and loss of touch with reality. It may be a manifestation of schizophrenia, bipolar disorder or brain tumor. (Experimental Factor Ontology, EFO_0005407)

Set type: biological term
Association: gene-biological term associations from literature-supported statements describing functions of genes
Measurement: association by literature curation

Genes (79):
- SLC6A9 (solute carrier family 6 member 9)
- AKT1 (AKT serine/threonine kinase 1)
- SP1 (Sp1 transcription factor)
- SP4 (Sp4 transcription factor)
- SOBP (sine oculis binding protein homolog)
- CRP (C-reactive protein)
- PAK5 (p21 (RAC1) activated kinase 5)
- SLC39A8 (solute carrier family 39 member 8)
- CACNA1C (calcium voltage-gated channel subunit alpha1 C)
- TCF4 (transcription factor 4)
- GRIN1 (glutamate ionotropic receptor NMDA type subunit 1)
- GRM3 (glutamate metabotropic receptor 3)
- GSTP1 (glutathione S-transferase pi 1)
- CALR (calreticulin)
- GRM2 (glutamate metabotropic receptor 2)
- ANKK1 (ankyrin repeat and kinase domain containing 1)
- MAP2 (microtubule associated protein 2)
- NPAS3 (neuronal PAS domain protein 3)
- PLA2G2A (phospholipase A2 group IIA)
- TGFB1 (transforming growth factor beta 1)
- CNR1 (cannabinoid receptor 1)
- GSTT1 (glutathione S-transferase theta 1)
- PCDH11X (protocadherin 11 X-linked)
- C9orf72 (C9orf72-SMCR8 complex subunit)
- MAPT (microtubule associated protein tau)
- MAOA (monoamine oxidase A)
- CSNK1E (casein kinase 1 epsilon)
- SIRT1 (sirtuin 1)
- MIR212 (microRNA 212)
- MTHFR (methylenetetrahydrofolate reductase)
- SERPINA3 (serpin family A member 3)
- SLC6A4 (solute carrier family 6 member 4)
- HTR6 (5-hydroxytryptamine receptor 6)
- ZNF804A (zinc finger protein 804A)
- COMT (catechol-O-methyltransferase)
- S100B (S100 calcium binding protein B)
- HSPA9 (heat shock protein family A (Hsp70) member 9)
- DAOA (D-amino acid oxidase activator)
- IL6 (interleukin 6)
- HTR1A (5-hydroxytryptamine receptor 1A)
- PRL (prolactin)
- NPY1R (neuropeptide Y receptor Y1)
- ACE (angiotensin I converting enzyme)
- HTR2C (5-hydroxytryptamine receptor 2C)
- GRIN2B (glutamate ionotropic receptor NMDA type subunit 2B)
- ITIH4 (inter-alpha-trypsin inhibitor heavy chain 4)
- MIR146A (microRNA 146a)
- PI4KA (phosphatidylinositol 4-kinase alpha)
- SELENBP1 (selenium binding protein 1)
- ESR1 (estrogen receptor 1)
- KCNN3 (potassium calcium-activated channel subfamily N member 3)
- KALRN (kalirin RhoGEF kinase)
- SGCE (sarcoglycan epsilon)
- LRRTM1 (leucine rich repeat transmembrane neuronal 1)
- ATXN2 (ataxin 2)
- ANK3 (ankyrin 3)
- CYP2D6 (cytochrome P450 family 2 subfamily D member 6 (gene/pseudogene))
- DRD2 (dopamine receptor D2)
- KCNH2 (potassium voltage-gated channel subfamily H member 2)
- NRG1 (neuregulin 1)
- BDNF (brain derived neurotrophic factor)
- DRD3 (dopamine receptor D3)
- GABRB2 (gamma-aminobutyric acid type A receptor subunit beta2)
- NPY (neuropeptide Y)
- HTR2A (5-hydroxytryptamine receptor 2A)
- TOMM40 (translocase of outer mitochondrial membrane 40)
- SOD2 (superoxide dismutase 2)
- DISC1 (DISC1 scaffold protein)
- TAAR6 (trace amine associated receptor 6)
- DTNBP1 (dystrobrevin binding protein 1)
- APOE (apolipoprotein E)
- RNF123 (ring finger protein 123)
- GNB1L (G protein subunit beta 1 like)
- DKK1 (dickkopf Wnt signaling pathway inhibitor 1)
- CHRNA7 (cholinergic receptor nicotinic alpha 7 subunit)
- IL17A (interleukin 17A)
- PICK1 (protein interacting with PRKCA 1)
- ITIH3 (inter-alpha-trypsin inhibitor heavy chain 3)
- MIR137 (microRNA 137)
